Organism: Homo sapiens
Source: Harmonizome dataset CCLE Cell Line Gene Mutation Profiles
Set type: cell line
Association: gene-cell line associations by mutation of gene in cell line
Measurement: gene mutation by hybrid capture sequencing

Genes (115):
ACACA ACACB ADAM17 ADAM28 AFF4 AKAP12 AKAP9 ALPK2 APC ARHGEF7 ASTN1 AXL BCR BRAF BRD3 BRSK2 CACNB2 CDC42BPB CDK11B CDK18 CDKL5 CEP43 CHD1 CHD9 CHIC2
CHRNA3 CHUK CLTCL1 COQ8A CREB3L2 CTDSPL CYB5R4 CYP2B6 DYRK3 E2F1 EDN1 EDNRB EP300 EPHA2 EPHA8 EPHB4 ERG ETV1 ETV6 FANCM FGFR3 FLI1 FMN2 FN1 GHR
GOLGA5 GRB2 GRIA3 GRK3 HIPK4 HNF1A HOXD10 HSP90AA1 HSPB1 IL3 ILK ISG15 ITGA7 ITPR2 KLK7 KMT2C LRRC7 MAF MAML3 MAP2K1 MAPKBP1 MECOM MOK MST1R MTUS2
NCAM1 NCOA3 NEK3 NOTCH4 NR1H2 OMD PAX3 PAX8 PGR PIK3C2G PIK3CA PNCK POU2AF1 PPM1E PRDM16 PRKCA PRKDC PRKG1 PXK RECQL4 RPS6KL1 SACS SEPTIN5 SEPTIN9 SMAD4
SMG1 SPEG SPEN STK31 TBK1 TEC TP63 TRIM24 TRIO TTBK1 TTN VDAC1 VEGFC WRN ZNF423

Set: HT29
